Costamere
Homo sapiens, Harmonizome dataset COMPARTMENTS Text-mining Protein Localization Evidence Scores 2025

Regular periodic sub membranous arrays of vinculin in skeletal and cardiac muscle cells, these arrays link Z-discs to the sarcolemma and are associated with links to extracellular matrix. (Gene Ontology, GO_0043034)

Link: http://amigo.geneontology.org/amigo/term/GO:0043034
Set type: cellular component
Association: protein-cellular component associations from automated text-mining of biomedical literature
Measurement: association by text-mining

Genes (796):
VCL, DMD, TLN2, TLN1, SYNM, CSRP3, DAG1, TCAP, ITGB1BP2, PLEC, OBSCN, SYNC, FLNC, UTRN, CMYA5, NEB, SSPN, ILK, MYH14, SGCG, DTNA, MYOT, ACTN2, SGCA, XIRP2,
LIMS1, MYOZ1, SGCD, ACTG1, ANK2, NEBL, NOL6, PDLIM3, PARVA, MYPN, TMOD4, TMOD1, PKP2, DSPP, MYBPC3, CAPN3, CAV3, PARVB, MYH6, DYSF, XIRP1, SORBS1, DES, LDB3, BAG3,
LIMS3, ANKRD1, MYOD1, SNTA1, MYOZ2, CAPZA2, MYBPC2, ZYX, FHOD1, SVIL, FERMT2, CAPZA1, DCTN4, MYH7, TMOD3, GJA1, MYOM1, SYNPO2, ANKRD2, ANK3, PARVG, FN1, UNC45B, ANK1, SCN5A,
LMOD2, FLNB, TMOD2, CKM, MEF2A, DSG2, MYL2, MYOM3, PTK2, SRC, RYR1, LIMS2, LAMA2, TRIM63, ACTC1, FHL2, FLNA, RYR2, MYOG, CKMT2, CKMT1B, CKB, SMPX, ITGA7, HSPB7,
AGRN, ACTN3, HSPG2, CDH17, JPH2, SNTB1, AKT1, MYH2, LMOD3, MSTN, NANOS1, CDH2, RBM20, SLC36A3, GFAP, RAVER1, LSMEM2, DNAH8, SGCE, NPPA, TPM1, TNNI3, TRIM32, MYH4, CALM3,
FXR1, SORBS3, TNNT2, FBLIM1, CALML4, CALML6, CALML3, CALML5, ANKRD23, CFL2, MYH3, ITGB1, PRKACB, PRKACG, SRF, LMOD1, MYF6, FBXO32, SDC4, SGCB, PDLIM1, CTNNA3, PGM5, LRRC10, FKRP,
PAX7, MYL7, POPDC1, MYH8, BGN, JUP, SYNPO2L, SPTBN1, TRIM55, BCAR1, MTOR, TRIM54, AGXT, MYH1, CTNNB1, DTNB, RPS6KB1, OBSL1, ATP2A1, SRL, SCN4A, CAPN1, POPDC2, GAPDH, TNNI1,
GATA4, MYF5, JPH1, FRG1, DSC3, TRDN, PALLD, CRYAB, MYH15, IGF1, SPTAN1, LMNA, NEXN, RAPSN, CFH, SORBS2, PTK2B, CACNA1C, CTNNAL1, TLNRD1, MYL3, TRPC1, SGCZ, RHOA, DNM2,
LRRC39, TFF3, ALPK3, MYH13, MYOZ3, POSTN, SPTB, SYPL2, AHNAK, TGFB1, TPM2, ACTN1, KRT19, KRT8, EDN1, BIN1, VASP, GSN, MTM1, CTNNA1, PRKCA, GSK3B, CASQ2, INSR, ERC2,
POPDC3, LTBP4, TGFB1I1, ATP2A2, VPS72, LGALS4, MYL1, NES, DST, ENO3, MYOM2, PIK3CG, UNC45A, MYH10, PIK3CA, PIK3CB, MYOCD, CLSTN1, WASL, INS, ANO5, TPM3, FBF1, CHRNE, FMR1,
SLC2A4, MYLK2, NMRK2, EMD, PDLIM4, MEF2C, YIPF1, AKAP1, MAPK3, SNTG1, SLC36A2, PDLIM5, ADPRHL1, TRIM72, MYH7B, CAND2, SCIN, COL6A1, LIMD1, MEF2D, MUTYH, DNAJB6, CAPN2, LAMA4, ACTA1,
TRPC3, WTIP, FXR2, CAPZB, QDPR, MYBPC1, MAP2K5, GRB2, PFN3, DAAM1, RCAN1, TMSB4X, FKTN, TMEM43, EZR, CAVIN1, DTNBP1, AJUBA, MUSK, MYO18B, SLN, KCNA5, SCN1B, ASPH, HDAC4,
PPP1R12B, POMK, KCNJ2, ABLIM1, VTN, NKX2-5, TBC1D25, ZNF106, PLEK2, SUN1, NBR1, ADD3, PRELP, HSPB8, PLEK, NCK1, RDX, BBOX1, JSRP1, DPT, ISL1, CSRP2, TBX5, MYL6B, CAVIN4,
FAM187A, PRKD1, EPB41, ITGB6, PXDNL, PXDN, MYL12B, TNNT1, ADD1, MYL4, CASQ1, IGFN1, TBX20, POTEF, SMTNL1, MYLK3, MRTFA, TJP1, ADD2, TRPC6, ABCC9, PFN4, MEF2B, TNNC2, MBNL1,
PRKD2, ZRANB2, RANGRF, OGN, CSRP1, FBXO40, CDC42, TRPV1, APOBEC2, FBXL22, MAPK1, SPEG, PGAM2, COL5A1, PRKCE, KCTD6, BMP10, TNNI2, KCNMA1, CAMK2G, ITGA6, MINDY3, DLG1, TNNT3, ERLN,
HSPB1, SLCO6A1, PFN1, SLK, NCK2, COBLL1, SCAPER, DGKZ, DCN, SNTB2, TRPV2, NDRG2, PYGM, TP53, GRID2IP, AKAP13, COPS3, AHNAK2, AFDN, CCN2, LAMB3, MYMK, FSCN1, HAND2, FERMT1,
MYL11, NFASC, ASPN, GJA5, PDE5A, SLC36A4, CLTC, MYC, TRAT1, TRPA1, DMTN, SMCO4, PIK3C3, SERTAD2, EIF3F, LPP, CNN3, MYL9, COL6A3, HAND1, MTSS2, NOSIP, CACNB1, RABGAP1L, AGTR1,
MBNL3, CAV1, PRKD3, MYOF, LOX, KCNA3, WWTR1, AKAP10, IRS1, SCN2B, KCNQ1, ARHGEF28, PRKG1, FPGT-TNNI3K, FMNL3, UNC13D, PPARGC1A, CALR3, COL1A2, MYLK4, COL3A1, MAP2K2, CACNA2D1, CAMK4, HSP90AA1,
MTMR2, FKBP1A, SH3GLB2, PRKAG2, FZR1, CACNG1, RABIF, SCN3B, FNBP1L, ASB8, NID1, FGF17, GLB1, CBL, LAMC1, MACF1, MBNL2, FERMT3, AREG, HSPB2, PRR33, KCNQ2, COL6A2, SUN2, NRG1,
AKAP12, WAS, AOPEP, LATS1, THRA, SYNE1, KCNH2, CLTCL1, SMAD3, PCDHA10, NPPB, MB, RBM24, AK1, SLC8A1, AKAP9, CLCN1, TRIP6, ITGA5, KCNE5, COL1A1, HCN4, JUN, HSPB6, ZNF572,
SMAD2, CIMIP2C, PERM1, FGF22, FGF6, COL6A6, FGF16, FGF4, FGF20, ADPRH, HSP90AB1, FGF8, KBTBD13, SYNE3, ADRB2, FGF10, CD44, FST, FGF18, NID2, FGF3, STAC3, FILIP1, FMN1, L1CAM,
FGF5, MAPK7, ANXA6, CYBB, ABRA, YAP1, RSPO4, PYROXD1, CNPPD1, FGF9, ABI2, DMPK, ATP5MGL, PLN, FMOD, FOXO1, GYS1, NFATC1, PYGB, COL4A1, KCTD11, PCDHA9, CASP3, TNF, PPP1R42,
THBS4, LUM, SH3PXD2A, IRX4, FOXO3, ZDHHC9, CXXC1, TNS2, TSC2, INAFM1, MMP9, GPD1L, PPP3CA, FGF7, CALM1, RSU1, RTL1, S100A1, HSPA4, SLC7A5, PHGDH, JPH4, KY, ARHGAP6, CACNB2,
STIM1, SYCN, CILP, PFKM, KCNE1, ASB2, MAPK12, TIAM1, MCU, PPP3CB, TACC2, SSH1, KLHL40, PTPN12, FBN1, WNT5A, TRPC4, ADAP1, SLC9A1, YIPF2, HIP1R, MAP2K1, ANKRD46, LOC112694756, DUX4,
SMYD1, MTPN, GPD1, EIF4EBP1, APBB1IP, PKP4, PAX3, ACE, PDE4DIP, WNT9A, CHODL, SLC26A6, CLTB, FGF13, NCAM1, GPR75-ASB3, YIPF7, SYNE2, ARRB2, PKP3, DRP2, PKM, AACS, RXFP1, KCNK2,
BFSP1, LAMB1, HDAC9, RACK1, FREM2, ANP32B, SIX1, ACVR2B, BMX, EGF, HOMER1, POMT1, ARHGAP21, DAAM2, MYL12A, RPL13A, IQCJ, PTBP3, COL4A2, HSPA8, CCDC78, NXT1, TGFBI, PRDX3, JPH3,
NFKB1, COL6A5, HSPB3, CA3, ACTN4, MYBPH, IGF2, CDH12, CD151, HDAC5, DGKB, KLHL26, TOR1AIP1, WWP1, CYCS, CHRNG, NPNT, COL22A1, AMPH, KLHL41, EIF4B, CNBP, GATAD1, CS, AKAP6,
TAC1, MSN, CTSB, PRSS12, PPP1R12A, RPS6, VIM, PIEZO1, CALR, RPS6KB2, VCAN, VDAC1, CHD7, FYN, CELF1, KCNJ8, KANK2, HNRNPU, NANOS3, CDC42SE1, STAT3, SCN4B, DYTN, SQSTM1, PYGL,
MRTFB, LAMC2, FABP3, CACNA1H, COL17A1, MEI1, MUSTN1, CTSS, MAPRE3, LRRC26, DSG1, BCAM, CCDC141, LGALS3, PDPK1, CRIP2, EGR1, ARRB1, ANOS1, PPP1CB, ANXA2, EIF4E, TIMP1, COPS6, ACAP1,
TMEM97, ALDH7A1, PHC3, RAB3GAP1, CTNND1, PTPN11, BTBD19, IGF1R, MMP2, FMN2, KLHL34, COX15, GOT2, PPARG, LAMP2, KCNJ10, P2RX6, TBC1D22B, AKAP5, FGG, HABP2, LMNB2, LEMD2, PPP2R5A, DERL3,
MRLN, ANKRD16, TUB, ANKRD35, CCDC8, HDAC1, TUBB6, C2CD4C, PBK, SH3BGRL, TTR, ANXA8L1, KLHDC7A, MYOC, SCN8A, PHLDB2, DNM1, TIMP2, IQSEC1, KRT5, RHOQ, AKAP7, CPT1B, TMEM168, SDC1,
NAV1, TPI1, PCDHGB1, NRCAM, DIAPH1, BAG1, ACVR2A, BCL2, COL18A1, RPS6KA1, SHC1, FBLN5, PITX2, LOXL1, TGFB3, POMGNT2, PTPRD, ITGA8, NR2F2, LEMD3, ACHE
